Organism: Homo sapiens
Source: ChEA3 tissue library, breast
Content: genes co-expressed with the factor in samples of this tissue

Co-expressed genes (300):
SIM1, GXYLT2, ZNF382, RPL7P50, RP11-381O7.3, ADAM12, NOL9, ZNF529, VSTM4, DDR2, PTGIS, DEFB108B, ZMYM6, FBN1, RRN3P1, ZEB1, FSTL1, PDE7B, AGGF1P5, SEC14L3, SACK1C, FLVCR1, PTGFR, SUCLG2P2, ZFHX4,
TBX18, AMER2, RPGRIP1L, RP11-552E4.3, RP11-281O15.5, FAM163A, GGNBP1, COL5A2, C12orf56, OR2A12, ZNF548, OR4C9P, AGGF1P7, OR2A14, AGGF1P8, PURG, RNASE11, RP11-655B23.1, RP11-79J24.1, MTND2P3, RP11-444B24.2, RBMXL1, RP11-1324A7.2, RP11-667K14.8, ARL4AP1,
RBMXP1, USP11, NXT1P1, RP11-756D7.1, ZNF44, FAUP2, ATP1B3P1, LAMTOR3P2, RP1-15D7.1, RP11-368M16.8, TRAV8-3, CTD-3222D19.2, CFAP299, CALN1, RPL13AP23, LAMA4, PMS2P11, DENND2A, RP11-262M14.2, LIX1L, RPS27AP14, RIMS1, CTD-3214H19.12, RPH3A, HSP90AA5P,
AGGF1P4, RSPO2, HTR1B, OR4A49P, RPL5P19, GAS1, CNRIP1, THOC5, ZNF663P, GPR75, PPP6R2P1, RP11-271K11.1, TMEM67, LSM3P4, SMIM10, ZNF101, AC105443.2, PTPRG, LOXL2, SETD1A, CDH11, OR2A25, ACTBP12, GABRG3, FNIP2,
THY1, IGHV3-35, RP11-129H15.4, ELAVL2, PRUNE2, RP11-23E10.4, HCN1, ALPK2, TCF4, PSMD11, RP11-382D8.3, MTND1P10, VGLL3, COL5A1, DPYSL2, PLEKHA3P1, RUNX1T1, FOXE1, CTD-2014N11.1, ARSB, EP300, TOX4P1, CARMIL3, TBC1D29P, WWTR1,
CPT1C, PINLYP, SYCP2L, AC131097.4, GDPD4, AC129778.2, TRAV9-2, RP11-74M13.5, RP11-34P1.1, PSMA6P1, RECK, DSEL, LHFPL2, RASGRF2, GYPE, RINL, CNTNAP3B, SUPT20HL2, BMS1P17, BTBD6P1, CD70, GFRAL, RP11-346I3.2, COL1A2, KRT8P17,
ADAMTS2, SLC8A1, C8orf88, POLN, CCN3, CCDC80, TXNDC15, ZFP37, TEX13A, TBX15, UTRN, ZEB2, POMZP3, FAUP1, TWIST1, RP11-126O22.6, FAM131A, COL15A1, TRIM60, RP11-380N8.6, PCDH18, FBXL7, RP11-162O14.1, RP11-162O14.2, MAP7D2,
RP11-182N22.7, CNKSR3, FBXW4P1, PSIP1, C20orf141, ACADL, OLFML2A, RPL7P56, NBPF17P, ARL10, FAM27D1, NXT1, RP11-718B12.1, TIMP2, ZNF773, DACT3, ZNF264, ZNF445, PRRX1, RP11-113C12.4, PHLPP1, RP11-253E3.1, HLA-T, OAZ3, MFAP2,
RBMS3, MTAP, S1PR4, RP11-548H18.2, ZNF233, EFEMP2, ZNF532, PRMT1P1, SPATA6, INA, EBLN2, CTD-2521M24.4, PRKD2, DOK6, SMIM21, GLIS1, ZNF655, PIGL, SMAD2, GNG2, CACNA1C, CCR4, LRRIQ1, ADAMTS3, CNTNAP1,
HOOK3, KCNV1, ZNF568, DZIP1, SPON2, MYH15, FBLN2, SUSD5, LOX, ITGBL1, RP11-213G2.5, ZNF99, RP11-104C4.2, PCM1, ATP6V1B2, PRR16, CNTLN, SLC5A7, CNTNAP3, HLX, ABI3BP, ANTXR1, VAX1, NHSL2, TNKS,
ZNF667, KIRREL1, UHRF2, CTSB, ADCY10P1, SLC25A34, SLC9A4, CYSLTR2, COLEC12, ABCA6, RBM48, RPL39P40, HSFY1, FKBP7, SCLY, MXRA5, CEP41, ZNF844, OR7D2, AC002400.1, DOCK10, KDM2B, THBS2, ZNF677, GJC1,
SYT5, ABL2, LPP, RP11-126O22.8, SLCO5A1, THAP12P9, ELMOD1, PSAT1P2, EPB41L2, MAP3K14, HYCC1, SHE, MDFIC, RP11-513O17.1, FNTB, NCAM1, LRCH2, VWA3B, ABCA9, CDK5RAP1, VCPIP1, ZFPM2, P3H1, ZNF17, PABPC1P11

Transcription factor: BNC2 (basonuclin zinc finger protein 2)
